GO term: negative regulation of filopodium assembly
Species: Drosophila melanogaster
Database: Gene Ontology annotations
Description: Any process that stops, prevents, or reduces the frequency, rate or extent of the assembly of a filopodium, a thin, stiff protrusion extended by the leading edge of a motile cell such as a crawling fibroblast or amoeba, or an axonal growth cone.
Identifier: GO:0051490
Synonyms: down regulation of filopodium formation; down-regulation of filopodium formation; downregulation of filopodium formation; negative regulation of filopodia biosynthesis; negative regulation of filopodia formation; negative regulation of filopodium formation
Parent terms: is a regulation of filopodium assembly; is a negative regulation of plasma membrane bounded cell projection assembly
Regulates: negatively regulates filopodium assembly
Aspect: biological process
Evidence codes: IMP mutant phenotype

Genes annotated directly (3):
- baz (bazooka): involved in, IMP PMID:20197404
- cpa (capping protein alpha): involved in, IMP PMID:21464901
- cpb (capping protein beta): involved in, IMP PMID:21464901
